# POU3F1 (POU class 3 homeobox 1)

Organism: Homo sapiens
Source: DoRothEA, low-confidence levels D and E
Confidence scale: A (highest, curated) to E (lowest, predicted from motifs or co-expression)

Confidence E, positive mode of regulation (904):
ITPRIP, SPIN2A, RAB7B, TBC1D22A, HNRNPU, PTK2, POU3F2, IAH1, SHROOM3, THPO, AKNAD1, CEBPA, MAP7D2, BLOC1S5, SPATS2L, ZNF229, SIRT4, UBR4, GAS2L3, AFF1, NLGN4X, ITGB4, SETD1A, FRYL, SCAPER,
SHCBP1, ACKR3, DDX42, ZHX1, ADNP, HIVEP3, ZNF275, H2AC14, HUS1, MRPS18A, SNTG1, DNAH3, COL25A1, RASGRF1, CTTNBP2NL, SYT1, TDRD1, TIAM2, CAPZA2, CCDC182, PCK1, SLC27A2, CYP2C8, GTF2A1L, ZNF621,
LMO1, RANBP9, PPIP5K2, CBLB, ABI3BP, MPZ, RNF20, EWSR1, PLA2G4A, GRWD1, SERPINB13, NKX6-2, MAP3K8, LRCH4, SLC25A48, NXF2, LRFN5, PSIP1, RPGR, CDKL5, ZHX1-C8orf76, POLR1F, ST7, COL9A3, POC1B,
H3C2, GPR65, CNDP1, GTF2H4, LYPD3, XYLT2, NRIP1, GLS2, KCNE4, PIP4K2C, NRK, RUNX1T1, PRR23C, MYO1B, CTSF, ATP6V1H, GCNT2, PRKCZ, B4GALNT3, OR5H6, SCNN1B, INTS6, CDH22, SYCP3, CNTF,
CACNA2D1, KLRG2, SEC63, VN1R4, EIF4H, FAP, CDH12, ZNF101, ADPRM, NRL, MTHFD2L, MGAM, PCDHGA5, LNX1, GABRA3, MINPP1, CNTN2, KREMEN2, SEL1L3, KRT1, SPRR4, BPIFB2, KCNK10, HEXB, UPK1B,
ARID4A, APOBEC3G, INPP5B, THSD4, PHF20L1, SEC31B, HNF1B, ING1, CCND1, FCHSD1, NCMAP, CNR2, USP34, PRSS1, BICD1, PHF6, MTR, ZNF354C, AZGP1, FAM3B, SLC1A2, ID2, SYNPO2, SCAF4, CASP1,
ATAD2, RFTN2, UGP2, CLRN1, IQGAP2, ENPP1, EPB41L3, GGCT, ABI1, LIMCH1, PRKCH, TMEM183A, PCDHB5, FAT1, SYTL2, PDGFRA, PRR32, CDK8, USP31, TSPAN15, SHOC1, CFAP45, VCPIP1, USP8, ADGRA3,
C10orf88, CNKSR2, OR4F15, CCL2, MAPK8IP1, ZBTB14, PLEKHG2, KCNMA1, GPCPD1, SREBF2, LRIG2, CBY1, USH2A, MRC2, CUL7, PDCD2, FGFR3, UBAP1L, KCNK5, C5AR2, GRIN3A, PTGER3, OR1G1, SERPINA1, PPEF1,
TNRC6B, IL5, DEFB106A, DENND4C, CEP170, SNIP1, SV2C, RHAG, H2AC6, C12orf56, LPL, BLNK, DCAF10, AHI1, MOSMO, HSF2, TMEM131L, PUM2, EXO1, CA1, NBPF11, UBR2, GPR18, PPP4R3B, EYS,
NR1H4, BCL11A, MYCL, SYNE1, CDH19, CLASP1, ATP5MC3, ZMYND11, MDN1, TAF9, DOCK8, H2BC14, MAOB, UQCC1, DEPTOR, LARGE1, CCDC190, KCTD4, ADTRP, ARHGEF25, GAS7, H2AC19, NIPAL2, TUBAL3, CRIP3,
KCNK12, PITHD1, DCDC1, TMCC3, PAK3, ACTL7B, MET, PMAIP1, RABGAP1L, DEPDC5, OR2H1, TRIM40, PIKFYVE, UBA6, CALB1, SCOC, ZNG1E, SMUG1, ARL5A, WSB1, SLC38A11, DICER1, GCGR, GPR150, BMX,
IER5, CLVS2, FLAD1, MAP2K5, SCN2A, PCYT1B, SPINK2, APOBEC4, CDHR1, OR7A17, CLEC4M, PARD3, PPARG, TMEM245, BCAN, CILK1, LDHC, ENDOU, AK6, TTYH1, EED, LHX6, SVIP, NOS1, OR6X1,
IPCEF1, ADAMTS13, HEATR6, LRRK1, KRTAP22-2, AFAP1L2, GREM2, SACK1C, ARMC3, ADH6, SYNJ2, OR52A1, PRDM7, NUTM2G, AKAP9, NADK, SH3YL1, BCAS1, SUCNR1, CARD16, CD160, KANK1, GKAP1, MAP4K4, ZNF638,
KIAA1217, INPP4B, RASGEF1C, NLGN4Y, RAD17, BANF1, ZEB2, MRPL46, ERBB3, USP49, AP1S2, EMILIN3, KCNN3, COLQ, SLC40A1, TSPAN31, MACF1, GREB1, SNX18, CCDC107, RPL3, ERVW-1, SULT2A1, CXCL14, STARD13,
IKZF2, GTPBP10, CNIH1, KLRF2, ZNF20, ELMO2, PLEKHA1, NEDD4L, NANOG, FREM1, CLDN14, NUTM2F, FAM110A, HEG1, KYNU, MMP2, GLDC, NDUFA9, KRTAP29-1, CC2D2A, PHF24, PRR23D1, TACC2, LCP1, CCDC80,
METTL6, MRM3, VPS13A, FDFT1, DENND1A, GRM6, NDUFB8, KIAA2012, DMAC2L, ZCCHC17, NOS1AP, TCF4, MTA2, OVOL2, RBP1, TMEM74, HDAC9, MTMR9, LRRTM1, ZNF320, KLHL9, POC1B-GALNT4, FOXN1, DNAI2, FGFR2,
SGO2, FBXW10B, CLCC1, PMS2, FOXD3, SASS6, BTBD8, PHC2, AUNIP, CEP20, SLITRK4, FER1L6, CHP2, NPLOC4, OSBP2, MYH13, POU2F1, FCRL6, MARCHF1, LORICRIN, LIPG, SLITRK2, PTPRK, PLP1, ZMPSTE24,
FSTL5, OR5D18, KAAG1, JKAMP, ELF3, PIEZO2, ZNF658, RBM41, WFDC5, REEP4, MDH1B, MMP8, ENPP3, ZNF536, DCLRE1C, BAZ2B, CNGA2, LY6G6C, PTPRH, SYBU, SPARCL1, NEB, EPB41L4A, PALM2AKAP2, CLASP2,
ANK1, ESPN, MYO5A, SMNDC1, BOD1L1, ITGAM, LARP4, NTRK2, TOP1, SURF4, POU6F1, ADAM28, MLF1, CLDN1, CEP95, XRN2, AGTPBP1, FAM169BP, ZFAT, NIBAN1, FEZ2, MLIP, SIAH3, BMP8B, ABCB5,
XBP1, LRRC61, PDZRN4, FAM194C, MRPL3, OPRM1, CALD1, PAXBP1, PCLO, MAST4, SLCO1A2, ZNF157, UNC13C, MTG2, CLDN19, KIF19, ICA1, CYP2C18, FAM53B, FCGBP, UBE2S, SLC22A6, H2AC16, SFRP5, SNRNP35,
ZNF789, PNPLA8, KLF8, THAP8, ACP7, MSC, OR5AC2, KCNIP4, SNX12, CA8, SPAG9, ZNRF1, COL17A1, H3C12, OR5W2, REXO1, RCHY1, LY6D, LGALS7B, ZNF619, PLXNA2, APAF1, NBEA, FGR, FOXD1,
PAGE5, CXCL2, NLRP4, IGSF1, SORBS2, RYR2, GLOD4, KMT2C, BRD10, COBLL1, RFXAP, PATJ, ANKS1B, YIPF7, FBXW7, GRIP1, MAL, TRMT112, IL16, CHMP7, PRRG1, RFX7, YME1L1, MYADML2, TFAP2A,
UGT8, PMP2, SOX5, H2BC21, NBPF9, MAGI1, HSPA2, CFAP299, H2AC18, DRD2, ETHE1, BTBD18, NFRKB, NT5C3A, MVB12B, HDGFL1, PRX, PLLP, NAA35, PRDM10, PRMT7, CRABP1, TAS2R42, MOXD1, CFAP20DC,
HMGB1, TPD52L1, RFPL3, TCHH, M1AP, EML5, ACSL5, BMP7, MESP1, SLC25A18, CDX1, GABRQ, SH3BGRL, CYTIP, DNAH14, KASH5, EPAS1, H2BC3, GNGT1, UIMC1, MLH1, ESR1, GRIA2, FGF2, AGPS,
TRIM2, GPD2, CELF2, VWC2, GOLGA7B, INPP5D, DUSP7, TIPIN, EBF1, SPOCD1, EGR2, ACVR1C, ARHGAP42, RIPK1, LDLRAD3, ZNF428, ANK3, AIMP1, EXTL1, DHRS4, SLC44A5, PRR12, SHPRH, SPMIP8, CBFA2T3,
LZTFL1, IFNAR1, BBS4, CPB1, HDHD5, ACSL1, CBR4, TENM2, UGT3A2, FASTKD2, ABCB11, LCNL1, PBX3, SPTLC1, CSF3, RFX5, ZNF25, IKBIP, DPYSL2, BID, LIPI, COL10A1, KHDC1, PRDX5, CHRNA9,
SNRPN, RARS1, PRICKLE1, SEPTIN3, FCRL1, LGALS14, IFNGR1, OXT, ATP5F1A, PLAC9, CDH7, SHB, ITSN1, BICC1, EID1, POLR1B, AVP, TAFA2, ITGA4, EDEM2, H2AC11, OR9A2, HES6, LRRTM4, FPGS,
OR5H15, GSAP, GADD45G, WTAP, EVI2B, CRYZL1, C1D, C15orf61, RBM22, VPS35, CLRN3, OTP, TTC19, HERC3, DTHD1, NKAIN4, SOX2, TNFAIP8, GRIK3, EFCAB6, H2BC5, ZNF630, PCDHGA9, SOCS6, MAG,
KIFC3, POC5, GFOD1, PCDHGA4, TNNC1, COMMD7, EGFLAM, EBAG9, EYA1, CIC, OR2A25, PTPN4, SLC39A13, PTPRN2, DCTN1, VGLL4, CCDC91, H2AC7, ENTREP1, ASIC4, TMCC2, NGEF, TAS2R10, BANF2, CDCA4,
RMND1, BLID, ZNF337, TPK1, HMGN5, EXOC1, TYMS, GNRH1, RNASET2, PDE2A, DEFB105A, ADAM32, ATP10B, BEND6, SLC2A1, TUBG2, GJB1, SH3GL3, TCEAL5, TEP1, SORCS1, C1QTNF2, RHOH, ADAM7, SBSN,
TSPAN13, RNF123, RBM34, POF1B, ARNT, GABRR1, CALHM4, GPATCH1, COL7A1, FAM50B, CDH8, OR2L5, YTHDC2, LRP4, CFAP52, COX8C, DOCK5, NQO2, ZNF81, EIF2AK4, MBP, CD300LB, EIF3A, HR, TTC3,
RUBCN, SOX8, ARLN, CAPNS2, BATF2, OR5M11, MGAT4C, DNAI4, PUM3, HECTD1, C1QTNF9B, CBY2, ARHGEF38, TNNT2, BOC, CNBD2, H2BC11, SHH, C16orf54, SLC6A11, ZNF197, KIF3A, RGS14, KDM2A, EGLN2,
CDK4, CACNB4, SYCP2L, TUBB4A, DHRS4L2, KRT14, URGCP, TMED9, DLX3, DPT, ZNF589, HLA-C, VPS54, MID1IP1, KIF1A, C9orf57, DZANK1, ANGPTL7, MTSS1, TBC1D5, COBL, NRARP, MBD3L1, DACH2, ELFN2,
PREX2, DDX6, DSG1, B4GALNT4, DRP2, TCP11X2, BIRC7, BSPRY, B3GLCT, LGR4, PIK3CG, RANBP3L, ADCY2, HLA-DRA, XCR1, SLC20A2, MOBP, CEBPG, B3GALT5, SENP6, DIPK1A, GPR37L1, PKD1L2, TAX1BP1, FBXO24,
BLOC1S1, SLC46A3, TTI2, ANKRD36, RGS4, TRIM17, PRRC2A, FGD2, FNTB, SLFN14, SERPINB9, ARHGAP32, TP63, FA2H, RNASE10, SPTBN1, PGBD2, POM121L2, HOXA10, CAMK4, CNTN4, CP, RAB40AL, NPAT, CBLIF,
MORN3, SACS, LMTK1, OR8H3, CYP27C1, ABHD18, PRRG4, STX8, TRIM33, H2AC20, RPL21, NXF2B, PDC, HAS1, WFDC11, OR8H2, CFAP91, CYP2B6, CLEC4F, NDST2, SDK1, OR5H1, UBXN4, DSE, KCNIP1,
SPHK2, ATF7IP, POMGNT2, RALGAPB
